NLRP6
Homo sapiens, miEAA, miRTarBase mature

microRNAs (20):
- hsa-miR-1266-5p
- hsa-miR-1293
- hsa-miR-3125
- hsa-miR-363-5p
- hsa-miR-3664-3p
- hsa-miR-3916
- hsa-miR-4433a-3p
- hsa-miR-4476
- hsa-miR-4483
- hsa-miR-4518
- hsa-miR-4768-3p
- hsa-miR-6745
- hsa-miR-6748-5p
- hsa-miR-6756-5p
- hsa-miR-6766-5p
- hsa-miR-6769a-5p
- hsa-miR-6769b-5p
- hsa-miR-6859-5p
- hsa-miR-6876-5p
- hsa-miR-6880-5p
